Organism: Homo sapiens
Source: DSigDB
Evidence: approved drug, ChEMBL activity

Targets (6):
- GMNN (geminin DNA replication inhibitor): Potency 26608.6 nM; Potency 8199.5 nM
- KAT2A (lysine acetyltransferase 2A): Potency 22387.2 nM; Potency 25118.9 nM
- KDM4A (lysine demethylase 4A): Potency 56234.1 nM
- MAPT (microtubule associated protein tau): Potency 25118.9 nM
- USP1 (ubiquitin specific peptidase 1): Potency 50118.7 nM
- VDR (vitamin D receptor): Potency 44668.4 nM

Compound: Acitretin
